ureter urothelium development (GO:0072190)
Homo sapiens, miEAA, GO Annotations indirect mature

microRNAs (4):
- hsa-miR-200c-3p
- hsa-miR-21-5p
- hsa-miR-451a
- hsa-miR-93-5p
